MED26 (mediator complex subunit 26) (part 3 of 5)
Homo sapiens, GTRD 20.06

Method: at least one ChIP-seq meta-cluster of the factor in the promoter, -1000 to +100 bp from the transcription start site

Bound genes, continued:
EPB41L4B, EPB41L5, EPC1, EPC1-AS1, EPC2, EPCAM, EPCIP-AS1, EPDR1, EPHA1, EPHA2, EPHB3, EPHB4, EPHB6, EPHX1, EPHX2, EPIC1, EPIST, EPM2A, EPM2A-DT, EPM2AIP1, EPN1, EPN2, EPN3, EPOR, EPPK1,
EPRS1, EPS15, EPS15L1, EPS8, EPS8L1, EPSTI1, ERAL1, ERAP1, ERBB2, ERBB3, ERBIN, ERC1, ERCC1, ERCC2, ERCC3, ERCC4, ERCC5, ERCC6, ERCC6L, ERCC6L2, ERCC6L2-AS1, ERCC8, EREG, ERF, ERFE,
ERG, ERG28, ERGIC1, ERGIC2, ERGIC3, ERH, ERI1, ERI2, ERI3, ERICH1, ERICH5, ERICH6, ERICH6-AS1, ERLEC1, ERLIN1, ERLIN2, ERMAP, ERMARD, ERMP1, ERN1, ERO1A, ERP29, ERP44, ERRFI1, ERV3-1,
ERVK3-1, ESCO1, ESCO2, ESD, ESF1, ESPL1, ESPN, ESR2, ESRP1, ESRP2, ESRRA, ESRRB, ESS2, ESYT2, ETAA1, ETF1, ETFA, ETFB, ETFDH, ETFRF1, ETNK1, ETNK1-DT, ETS1, ETV2, ETV3,
ETV4, ETV6, ETV7, EVA1B, EVA1C, EVI5L, EVL, EVPL, EWSAT1, EWSR1, EXD1, EXD2, EXD3, EXO1, EXOC1, EXOC2, EXOC3, EXOC4, EXOC5, EXOC7, EXOC8, EXOG, EXOSC1, EXOSC10, EXOSC2,
EXOSC3, EXOSC4, EXOSC5, EXOSC6, EXOSC7, EXOSC8, EXOSC9, EXPH5, EXT1, EXT2, EXTL2, EXTL3, EYA3, EZH1, EZH2, EZHIP, EZR, F11R, F12, F2, F2R, F8, FA2H, FAABTP, FAAH,
FAAP100, FAAP20, FAAP24, FABP5, FABP5P3, FADD, FADS1, FADS2, FADS3, FAF1, FAF2, FAH, FAHD1, FAHD2A, FAHD2B, FAIM, FAM107B, FAM110A, FAM110C, FAM111A, FAM111A-DT, FAM114A1, FAM114A2, FAM117A, FAM117B,
FAM120A, FAM120AOS, FAM120B, FAM120C, FAM131A, FAM131B-AS2, FAM131C, FAM133B, FAM133GP, FAM135A, FAM13A, FAM13B, FAM149A, FAM149B1, FAM151B, FAM151B-DT, FAM156A, FAM161A, FAM161B, FAM162A, FAM167A, FAM168A, FAM168B, FAM169A, FAM171A1,
FAM171B, FAM174A, FAM174A-DT, FAM174C, FAM184A, FAM185A, FAM186A, FAM187A, FAM193A, FAM193B, FAM199X, FAM204A, FAM20A, FAM20B, FAM20C, FAM216A, FAM217B, FAM218A, FAM219A, FAM219B, FAM21EP, FAM220A, FAM221B, FAM222A, FAM222B,
FAM227A, FAM227B, FAM228B, FAM229B, FAM234A, FAM234B, FAM24B, FAM27C, FAM32A, FAM3A, FAM3C, FAM43A, FAM47E, FAM47E-STBD1, FAM50A, FAM53A, FAM53B, FAM66B, FAM66C, FAM76A, FAM76B, FAM81A, FAM81B, FAM86B3P, FAM86C1P,
FAM86C2P, FAM86EP, FAM86FP, FAM86GP, FAM86HP, FAM86JP, FAM86KP, FAM88B, FAM89A, FAM90A1, FAM91A1, FAN1, FANCA, FANCB, FANCD2, FANCE, FANCG, FANCI, FANCL, FANK1, FAR1, FARP1, FARP2, FARS2, FARSA,
FARSB, FASN, FASTK, FASTKD1, FASTKD2, FASTKD3, FASTKD4, FASTKD5, FAT1, FAU, FAUP4, FAXC, FAXDC2, FBF1, FBH1, FBL, FBLN5, FBRS, FBRSL1, FBXL12, FBXL13, FBXL14, FBXL15, FBXL16, FBXL17,
FBXL18, FBXL19, FBXL2, FBXL20, FBXL3, FBXL4, FBXL5, FBXL6, FBXL8, FBXL9P, FBXO11, FBXO15, FBXO17, FBXO2, FBXO21, FBXO22, FBXO24, FBXO25, FBXO27, FBXO28, FBXO3, FBXO30, FBXO31, FBXO32, FBXO33,
FBXO34, FBXO34-AS1, FBXO36, FBXO38, FBXO4, FBXO41, FBXO42, FBXO44, FBXO45, FBXO46, FBXO48, FBXO5, FBXO7, FBXO8, FBXO9, FBXW11, FBXW2, FBXW5, FBXW7, FBXW8, FBXW9, FCF1, FCHO2, FCHSD1, FCHSD2,
FCSK, FDFT1, FDPS, FDX2, FDXACB1, FDXR, FECH, FEM1A, FEM1B, FEM1C, FEN1, FENDRR, FER, FERMT1, FERMT2, FERRY3, FGD1, FGD5-AS1, FGD5P1, FGD6, FGF1, FGF14-AS2, FGF14-IT1, FGF22, FGFR1,
FGFR1OP2, FGFR2, FGFR4, FGFRL1, FGGY, FH, FHAD1, FHIP1A, FHIP1A-DT, FHIP1B, FHIP2A, FHIP2B, FHIT, FHL1P1, FHOD3, FIBP, FICD, FIG4, FIGN, FIGNL1, FIP1L1, FIRRE, FIRRM, FIS1, FITM2,
FIZ1, FJX1, FKBP10, FKBP15, FKBP1A, FKBP1B, FKBP2, FKBP3, FKBP4, FKBP5, FKBP7, FKBPL, FKRP, FKTN, FKTN-AS1, FLAD1, FLCN, FLII, FLJ13224, FLJ30679, FLJ33534, FLJ38576, FLNA, FLNB, FLNC,
FLNC-AS1, FLOT1, FLOT2, FLRT3, FLT3, FLT3LG, FLVCR1, FLVCR1-DT, FLYWCH1, FLYWCH2, FMC1, FMN1, FMNL2, FMNL3, FMR1, FMR1-AS1, FN3KRP, FNBP1, FNBP1L, FNBP4, FNDC10, FNDC11, FNDC3A, FNDC3B, FNDC4,
FNIP1, FNIP2, FNTA, FNTB, FO704657.1, FOCAD-AS1, FOLR1, FOS, FOSB, FOSL1, FOSL2, FOXA3, FOXC1, FOXD1, FOXD3, FOXD3-AS1, FOXF1, FOXJ2, FOXJ3, FOXK1, FOXK2, FOXL1, FOXM1, FOXN2, FOXN3,
FOXO1, FOXO3, FOXO4, FOXP1, FOXP2, FOXP4, FOXP4-AS1, FOXRED1, FOXRED2, FPGS, FPGT, FPGT-TNNI3K, FRA10AC1, FRAS1, FRAT1, FRAT2, FRG1, FRG1-DT, FRG1BP, FRG1CP, FRG1HP, FRG1JP, FRK, FRMD5, FRMD6,
FRMD8, FRRS1, FRS2, FRS3, FRYL, FSAF1, FSCN1, FSCN2, FSD1, FSD1L, FSIP1, FSIP2, FSTL1, FSTL3, FTCDNL1, FTH1, FTL, FTO, FTSJ1, FTSJ3, FTX, FUBP1, FUBP3, FUCA2, FUNDC1,
FUNDC2, FUOM, FURIN, FUS, FUT8, FUZ, FXN, FXR1, FXR2, FXYD5, FXYD7, FYRD1, FYTTD1, FZD2, FZD3, FZD4, FZD4-DT, FZD5, FZD6, FZD7, FZD9, FZR1, G2E3, G3BP1, G3BP2,
G6PC3, G6PD, GAA, GAB1, GAB2, GABARAP, GABARAPL2, GABBR1, GABPA, GABPB1, GABPB2, GABRB3, GABRQ, GAD1, GADD45A, GADD45B, GADD45GIP1, GAK, GALE, GALK1, GALK2, GALM, GALNS, GALNT1, GALNT10,
GALNT11, GALNT12, GALNT14, GALNT16, GALNT18, GALNT2, GALNT4, GALNT6, GALNT7, GALNT7-DT, GALNT9, GALT, GAMT, GAN, GANAB, GANC, GAPDH, GAPVD1, GAR1, GAR1-DT, GAREM1, GAREM2, GARIN5A, GARRE1, GARS1,
GART, GAS2, GAS2L1, GAS2L3, GAS5, GAS7, GASK1A, GASK1B, GASK1B-AS1, GATA2, GATA6-AS1, GATAD1, GATAD2A, GATAD2B, GATB, GATC, GATD1, GATD1-DT, GATD3, GATM, GBA1, GBA1LP, GBA2, GBF1, GBP3,
GBX2, GBX2-AS1, GCA, GCAT, GCAWKR, GCC1, GCC2, GCC2-AS1, GCFC2, GCLC, GCLM, GCN1, GCNT1, GCOM1, GCSH, GDA, GDAP1, GDAP2, GDE1, GDF11, GDF15, GDF5, GDF9, GDI1, GDI2,
GDPD1, GDPD5, GDPGP1, GEM, GEMIN2, GEMIN4, GEMIN5, GEMIN6, GEMIN7, GEMIN8, GEN1, GET1, GET3, GET4, GFER, GFI1, GFI1B, GFM1, GFM2, GFOD1, GFOD2, GFPT1, GFPT2, GFUS, GFY,
GGA1, GGA2, GGA3, GGACT, GGCT, GGCTP1, GGCX, GGH, GGN, GGNBP2, GGPS1, GGT1, GGT7, GGTA1, GHDC, GHITM, GHRHR, GID4, GID8, GIGYF2, GIHCG, GIN1, GINS1, GINS2, GINS3,
GINS4, GIPC1, GIPC2, GIPR, GIRGL, GIT1, GJB3, GJC1, GK, GK5, GKAP1, GLA, GLB1, GLB1L, GLCCI1, GLCE, GLDC, GLE1, GLG1, GLI1, GLI2, GLI4, GLIPR1L1, GLIPR2, GLIS2,
GLMN, GLMP, GLOD4, GLRB, GLRX, GLRX2, GLRX3, GLRX5, GLS, GLT8D1, GLT8D2, GLTC1, GLTP, GLUD1, GLUD1P2, GLUD1P3, GLUL, GLYCTK, GLYR1, GM2A, GMCL1, GMDS, GMDS-DT, GMEB1, GMEB2,
GMFB, GMIP, GMNC, GMNN, GMPPA, GMPPB, GMPR2, GMPS, GNA11, GNA12, GNA13, GNA15-DT, GNAI1, GNAI2, GNAI3, GNAL, GNAQ, GNAS, GNAS-AS1, GNAT2, GNAZ, GNB1, GNB1-DT, GNB1L, GNB2,
GNB5, GNE, GNG12, GNG12-AS1, GNG3, GNG4, GNG5, GNG7, GNG8, GNGT1, GNL1, GNL2, GNL3, GNL3L, GNPAT, GNPDA1, GNPDA2, GNPNAT1, GNPTAB, GNPTG, GOLGA1, GOLGA2, GOLGA3, GOLGA4, GOLGA4-AS1,
GOLGA5, GOLGA7, GOLGA8A, GOLGA8B, GOLGB1, GOLIM4, GOLM2, GOLPH3, GOLPH3L, GOLT1B, GON4L, GON7, GOPC, GORAB, GORAB-AS1, GORASP1, GORASP2, GOSR1, GOSR2, GOT1, GOT1-DT, GOT2, GPALPP1, GPANK1, GPAT3,
GPAT4, GPATCH2, GPATCH2L, GPATCH3, GPATCH4, GPATCH8, GPBP1, GPBP1L1, GPC1, GPC1-AS1, GPC2, GPC4, GPCPD1, GPD1, GPD1L, GPD2, GPER1, GPHN, GPHRA, GPHRB, GPI, GPKOW, GPN1, GPN2, GPN3,
GPR107, GPR108, GPR137, GPR137B, GPR146, GPR155, GPR157, GPR160, GPR17, GPR173, GPR176, GPR176-DT, GPR180, GPR183, GPR19, GPR199P, GPR20, GPR3, GPR39, GPR63, GPR87, GPR89P, GPRC5A, GPRC5B, GPRC5C,
GPRC5D-AS1, GPRIN1, GPS1, GPS2, GPSM1, GPSM3, GPX1, GPX4, GPX8, GRAMD1A, GRAMD1B, GRAMD2A, GRAMD2B, GRAMD4, GRB14, GRB2, GREB1L, GREB1L-DT, GRHL1, GRHL2-DT, GRHL3, GRHPR, GRID1, GRID1-AS2, GRID2IP,
GRIN1, GRINA, GRIPAP1, GRK4, GRK5, GRK6, GRM4, GRN, GRPEL1, GRPEL2, GRSF1, GRTP1, GRWD1, GS1-24F4.2, GSDMA, GSDMD, GSDME, GSE1, GSEC, GSK3A, GSK3B, GSK3B-DT, GSN, GSN-AS1, GSPT1,
GSR, GSS, GSTCD, GSTK1, GSTM4, GSTO1, GSTO2, GSTP1, GSTZ1, GTF2A1, GTF2A1-AS1, GTF2A2, GTF2B, GTF2E1, GTF2E2, GTF2F1, GTF2F2, GTF2H1, GTF2H2C, GTF2H3, GTF2H4, GTF2H5, GTF2I, GTF2IP12, GTF2IRD1,
GTF2IRD1P1, GTF2IRD2B, GTF3A, GTF3C1, GTF3C2, GTF3C2-AS2, GTF3C3, GTF3C4, GTF3C5, GTF3C6, GTPBP1, GTPBP2, GTPBP3, GTPBP4, GTPBP6, GTPBP8, GTSE1, GTSE1-DT, GTSF1, GUCD1, GUCY1B2, GUF1, GUK1, GULP1, GUSB,
GUSBP11, GUSBP2, GVQW3, GXYLT1, GYG1, GYS1, GZF1, H1-0, H1-1, H1-10, H1-2, H1-4, H2AC11, H2AC12, H2AC13, H2AC14, H2AC15, H2AC17, H2AC20, H2AC21, H2AC25, H2AC4, H2AC6, H2AC7, H2AJ,
H2AX, H2AZ1, H2AZ2, H2AZ2-DT, H2BC11, H2BC12, H2BC13, H2BC14, H2BC15, H2BC17, H2BC18, H2BC20P, H2BC21, H2BC26, H2BC4, H2BC5, H2BC6, H2BC7, H3-3A, H3-3B, H3C1, H3C10, H3C12, H3C13, H3C4,
H3C6, H3C9P, H3P32, H4C1, H4C12, H4C16, H4C2, H4C3, H4C4, H4C5, H4C8, HABP4, HACD1, HACD2, HACD3, HACE1, HACL1, HACL2, HADH, HADHA, HADHB, HAGH, HAGHL, HAP1, HAPLN1,
HAPSTR1, HAR1B, HARBI1, HARS1, HARS2, HAS3, HASPIN, HAT1, HAUS1, HAUS2, HAUS3, HAUS4, HAUS5, HAUS5-DT, HAUS6, HAUS7, HAUS8, HAVCR2, HAX1, HBE1, HBEGF, HBG2, HBP1, HBS1L, HCCS,
HCCS-DT, HCFC1, HCFC2, HCG15, HCG18, HCG20, HCG25, HCG27, HCG9, HCN3, HCP5, HDAC1, HDAC10, HDAC2, HDAC3, HDAC4, HDAC4-AS1, HDAC5, HDAC6, HDAC7, HDAC8, HDAC9, HDDC2, HDDC3, HDGF,
HDGFL2, HDHD2, HDHD3, HDHD5, HDHD5-AS1, HDIP1, HDLBP, HEATR1, HEATR5A, HEATR5A-DT, HEATR6, HEBP1, HEBP2, HECA, HECTD1, HECTD2, HECTD4, HEG1, HEIH, HELB, HELLS, HELQ, HELZ, HELZ2, HEMK1,
HEMK2, HERC1, HERC2P2, HERC3, HERC4, HERC6, HERPUD1, HERPUD2, HERPUD2-AS1, HES1, HES4, HES6, HESX1, HEXA, HEXA-AS1, HEXB, HEXD, HEXIM1, HEXIM2, HEY1, HFM1, HGFAC, HGH1, HGS, HHAT,
HIBADH, HIBCH, HID1, HIF1A, HIF1A-AS3, HIF1AN, HIF3A, HIGD1A, HIGD2A, HIGD2B, HIKESHI, HILPDA, HILPDA-AS1, HINFP, HINT1, HINT2, HINT3, HIP1, HIP1R, HIPK1, HIPK1-AS1, HIPK2, HIPK3, HIRA, HIRIP3,
HIST1H3B, HIVEP1, HIVEP2, HIVEP3, HJURP, HK2, HK2-DT, HLA-A, HLA-B, HLA-C, HLA-DMA, HLA-E, HLA-F, HLA-F-AS1, HLA-H, HLA-L, HLCS, HLCS-AS1, HLF, HM13, HM13-AS1, HMBOX1, HMBS, HMCES, HMG20A,
HMG20B, HMGA1, HMGB1, HMGB1P5, HMGB2, HMGB3P22, HMGCL, HMGCR, HMGCS1, HMGN1, HMGN2, HMGXB3, HMGXB4, HMMR, HMOX1, HMOX2, HMSD, HNF4G, HNRNPA0, HNRNPA1, HNRNPA2B1, HNRNPA3, HNRNPAB, HNRNPC, HNRNPD,
HNRNPDL, HNRNPF, HNRNPH1, HNRNPH2, HNRNPH3, HNRNPK, HNRNPL, HNRNPLL, HNRNPM, HNRNPR, HNRNPU, HNRNPUL1, HNRNPUL2, HNRNPUL2-BSCL2, HOMER1, HOMER2, HOMEZ, HOOK1, HOOK2, HOOK3, HOTAIRM1, HOXA1, HOXA11-AS, HOXA13, HOXA3,
HOXA4, HOXA6, HOXA7, HOXB-AS1, HOXB2, HOXB3, HOXB6, HOXB7, HOXB8, HOXC-AS1, HOXC-AS2, HOXC10, HOXC13, HOXC4, HOXC6, HOXC9, HOXD11, HOXD8, HP1BP3, HPCA, HPCAL1, HPCAL4, HPF1, HPRT1, HPS1,
HPS4, HPS5, HPS6, HPSE, HR, HRAS, HRH1, HRK, HROB, HS1BP3, HS2ST1, HS3ST1, HS3ST3B1, HS6ST1, HSBP1, HSBP1L1, HSCB, HSD11B1L, HSD11B2, HSD17B1-AS1, HSD17B10, HSD17B11, HSD17B12, HSD17B4, HSD17B6,
HSD17B7, HSD17B7P2, HSD17B8, HSD3B7, HSD52, HSDL1, HSDL2, HSF1, HSF2, HSF2BP, HSF4, HSH2D, HSP90AA1, HSP90AB1, HSP90B1, HSPA12A, HSPA14, HSPA1A, HSPA1B, HSPA4, HSPA4L, HSPA5, HSPA5-DT, HSPA8, HSPA9,
HSPB1, HSPB6, HSPB9, HSPBAP1, HSPBP1, HSPD1, HSPE1, HSPE1-MOB4, HSPG2, HSPH1, HTATIP2, HTATSF1, HTD2, HTR1B, HTR7P1, HTRA2, HTT, HTT-AS, HUS1, HUWE1, HYAL2, HYAL3, HYCC1, HYCC2, HYI,
HYI-AS1, HYKK, HYLS1, HYMAI, HYOU1, HYPK, IAH1, IARS1, IBA57, IBA57-DT, IBTK, ICA1, ICA1L, ICAM1, ICAM3, ICAM4-AS1, ICAM5, ICE1, ICE2, ICMT, ICMT-DT, ID1, ID2, ID2-AS1, ID3,
IDE, IDH1, IDH1-AS1, IDH2, IDH3A, IDH3B, IDH3G, IDI1, IDNK, IDS, IDUA, IER2, IER3, IER5, IER5L, IFFO2, IFI27L2, IFI30, IFI35, IFI6, IFIH1, IFIT1, IFIT2, IFITM2, IFITM3,
IFNAR1, IFNAR2, IFNGR2, IFNLR1, IFRD1, IFRD2, IFT122, IFT140, IFT172, IFT20, IFT22, IFT25, IFT27, IFT38, IFT43, IFT46, IFT52, IFT54, IFT56, IFT57, IFT70A, IFT70B, IFT74, IFT74-AS1, IFT80,
IFT81, IFT88, IFTAP, IGBP1, IGDCC4, IGF1R, IGF2BP3, IGF2R, IGFBP2, IGHMBP2, IGLJ7, IGLV1-47, IGSF1, IGSF8, IGSF9, IGSF9B, IKBKB, IKBKB-DT, IKBKE, IKBKG, IKZF2, IKZF4, IKZF5, IL10RA, IL10RB,
IL11, IL11RA, IL12A, IL12A-AS1, IL12B, IL13RA1, IL15RA, IL17D, IL17RA, IL17RB, IL17RD, IL18, IL18R1, IL1R1, IL1RAP, IL20RA, IL22RA1, IL23A, IL27RA, IL2RB, IL34, IL4I1, IL5, IL5RA, IL6R,
IL6ST, IL6ST-DT, IL7R, ILF2, ILF3, ILF3-DT, ILK, ILKAP, ILRUN, ILRUN-AS1, IMMP1L, IMMP2L, IMMT, IMP3, IMP4, IMPA1, IMPA2, IMPACT, IMPDH1, IMPDH2, INAFM1, INCA1, INCENP, INF2, ING1,
ING2, ING2-DT, ING3, ING4, ING5, INIP, INKA2, INKA2-AS1, INO80, INO80B, INO80B-WBP1, INO80C, INO80D, INO80E, INPP1, INPP4B, INPP5A, INPP5B, INPP5F, INPP5J, INPP5K, INSIG1, INSIG1-DT, INSR, INTS1,
INTS10, INTS11, INTS12, INTS13, INTS14, INTS15, INTS2, INTS3, INTS4, INTS5, INTS6, INTS6-AS1, INTS6L, INTS6L-AS1, INTS7, INTS8, INTS9, INTU, INVS, IP6K1, IP6K2, IPMK, IPO11, IPO13, IPO4,
IPO5, IPO7, IPO8, IPO9, IPO9-AS1, IPPK, IQANK1, IQCB1, IQCC, IQCE, IQCH, IQCK, IQGAP1, IQGAP2, IQGAP3, IQSEC1, IQSEC2, IRAG1, IRAG1-AS1, IRAK1, IRAK1BP1, IRAK2, IRAK4, IREB2, IRF1,
IRF2, IRF2-DT, IRF2BP1, IRF2BP2, IRF2BPL, IRF3, IRF5, IRF6, IRF7, IRF8, IRF9, IRGQ, IRS1, IRS2, IRX3, IRX4, ISCA1, ISCA2, ISCU, ISG15, ISG20, ISG20L2, ISL1, ISL1-DT, ISL2,
ISLR2, ISOC1, ISOC2, IST1, ISY1, ISY1-RAB43, ISYNA1, ITCH, ITFG1, ITFG2, ITFG2-AS1, ITGA2, ITGA2B, ITGA5, ITGA6, ITGA7, ITGA9-AS1, ITGAE, ITGAV, ITGB1, ITGB1-DT, ITGB1BP1, ITGB3BP, ITGB5, ITGBL1,
ITK, ITM2B, ITPA, ITPK1, ITPKA, ITPKB, ITPKC, ITPR1, ITPR2, ITPR3, ITPRID2, ITPRIP, ITPRIPL1, ITPRIPL2, ITSN1, ITSN2, IVD, IVNS1ABP, IWS1, IZUMO1, IZUMO4, JADE1, JADE2, JADE3, JAG1,
JAGN1, JAK1, JAK2, JAK3, JAKMIP1-DT, JAKMIP3, JARID2, JDP2, JKAMP, JMJD1C, JMJD4, JMJD6, JMJD7, JMJD7-PLA2G4B, JMJD8, JMY, JOSD1, JOSD2, JPH3, JPH4, JPT1, JPT2, JPX, JRK, JRKL,
JSRP1, JTB, JTB-DT, JUN, JUNB, JUND, JUP, KALRN, KANK2, KANK3, KANSL1, KANSL1-AS1, KANSL1L, KANSL2, KANSL3, KANTR, KARS1, KAT14, KAT2A, KAT5, KAT6A, KAT6B, KAT7, KAT8, KATNAL1,
KATNAL2, KATNB1, KATNBL1, KATNIP, KAZALD1, KAZALD1-DT, KAZN, KBTBD11, KBTBD11-AS1, KBTBD11-OT1, KBTBD2, KBTBD3, KBTBD4, KBTBD6, KBTBD6-DT, KCMF1, KCNAB2, KCNC3, KCNC4, KCNC4-DT, KCNF1, KCNG1, KCNG3, KCNH3, KCNIP2,
KCNIP2-AS1, KCNIP3, KCNJ15, KCNK1, KCNK5, KCNK6, KCNN1, KCNN3, KCNN4, KCNQ1, KCNQ1OT1, KCNQ2, KCNQ4, KCTD1, KCTD10, KCTD11, KCTD13, KCTD15, KCTD16, KCTD17, KCTD18, KCTD2, KCTD20, KCTD21, KCTD21-AS1,
KCTD3, KCTD5, KCTD6, KCTD7, KCTD9, KDELR1, KDELR2, KDELR3, KDF1, KDM1A, KDM1B, KDM2A, KDM2B, KDM3A, KDM4C, KDM4D, KDM5A, KDM5B, KDM5C, KDM6A, KDM6B, KDM7A, KDM7A-DT, KDM8, KDSR,
KDSR-DT, KEAP1, KGD4, KHDC1, KHDC4, KHDRBS1, KHDRBS3, KHK, KHNYN, KHSRP, KIAA0040, KIAA0232, KIAA0319, KIAA0319L, KIAA0513, KIAA0586, KIAA0753, KIAA0825, KIAA0930, KIAA1143, KIAA1191, KIAA1217, KIAA1328, KIAA1586, KIAA1671,
KIAA1958, KIAA2013, KICS2, KIDINS220, KIF11, KIF12, KIF13A, KIF14, KIF15, KIF16B, KIF17, KIF18A, KIF18B, KIF1B, KIF1C, KIF20A, KIF20B, KIF21A, KIF22, KIF23, KIF23-AS1, KIF26A, KIF26B, KIF27, KIF2A,
KIF2C, KIF3A, KIF3B, KIF3C, KIF4A, KIF5A, KIF5B, KIF5C, KIF9, KIFAP3, KIFBP, KIFC1, KIFC2, KIFC3, KIN, KIRREL1, KIRREL3, KISS1R, KITLG, KIZ, KLC1, KLC3, KLC4, KLF10, KLF11,
KLF13, KLF15, KLF16, KLF2, KLF2-DT, KLF3, KLF4, KLF5, KLF6, KLF7, KLHDC1, KLHDC10, KLHDC2, KLHDC3, KLHDC4, KLHDC8B, KLHL12, KLHL13, KLHL17, KLHL18, KLHL20, KLHL21, KLHL22, KLHL24, KLHL25,
KLHL26, KLHL27, KLHL28, KLHL32, KLHL35, KLHL36, KLHL42, KLHL5, KLHL7, KLHL8, KLHL9, KLK1, KLK10, KLK13, KLK6, KLK7, KLK8, KLLN, KLRG1, KMT2A, KMT2C, KMT2D, KMT2E, KMT5A, KMT5B,
KMT5C, KNDC1, KNL1, KNOP1, KNSTRN, KNTC1, KPNA1, KPNA2, KPNA3, KPNA4, KPNA5, KPNA6, KPNA7, KPNB1, KPNB1-DT, KPTN, KRABD2, KRABD4, KRABD5, KRAS, KRCC1, KREMEN2, KRI1, KRIT1, KRR1,
KRT10, KRT10-AS1, KRT15, KRT17, KRT18, KRT19, KRT23, KRT7, KRT7-AS, KRT8, KRT80, KRTAP2-3, KRTAP2-4, KRTAP5-5, KRTAP5-AS1, KRTCAP2, KRTCAP3, KSR1, KSR2, KTN1, KTN1-AS1, KXD1, KYAT1, L2HGDH, L3HYPDH,
L3MBTL1, L3MBTL2, L3MBTL3, LACC1, LACTB, LACTB2, LACTB2-AS1, LAD1, LAMA3, LAMA5, LAMB2, LAMB3, LAMC2, LAMC3, LAMP1, LAMP2, LAMP3, LAMTOR1, LAMTOR2, LAMTOR3, LAMTOR4, LAMTOR5, LAMTOR5-AS1, LANCL1, LANCL2,
LAP3, LAPTM4A, LAPTM4B, LARGE2, LARP1, LARP1B, LARP4, LARP4B, LARP4B-DT, LARP6, LARS1, LARS2, LAS1L, LASP1, LATS1, LATS2, LBHD1, LBX2, LCA5L, LCDR, LCLAT1, LCMT1, LCMT1-AS1, LCMT2, LCOR,
LCORL, LDAF1, LDAH, LDB1, LDHA, LDHB, LDHD, LDLR, LDLRAD3, LEFTY1, LEKR1, LEMD1, LEMD2, LEMD3, LENG1, LENG8, LENG8-AS1, LENG9, LEO1, LEPR, LEPROT, LEPROTL1, LERFS, LETM1, LETM2,
LETMD1, LFNG, LGALS1, LGALS3BP, LGALS8, LGALS8-AS1, LGALSL, LGI4, LGMN, LHB, LHFPL2, LHPP, LHX1, LHX2, LHX4, LHX9, LIAS, LIAT1, LIFR, LIFR-AS1, LIG1, LIG3, LIG4, LIMA1, LIMCH1,
LIMD1, LIMD2, LIMK1, LIMK2, LIMS1, LIMS2, LIN52, LIN54, LIN7B, LIN7C, LIN9, LINC00173, LINC00240, LINC00339, LINC00466, LINC00467, LINC00471, LINC00491, LINC00523, LINC00574, LINC00601, LINC00609, LINC00616, LINC00620, LINC00629,
LINC00652, LINC00662, LINC00680, LINC00707, LINC00839, LINC00857, LINC00863, LINC00869, LINC00881, LINC00886, LINC00898, LINC00910, LINC00933, LINC00937, LINC00941, LINC00957, LINC00973, LINC01003, LINC01089, LINC01098, LINC01124, LINC01126, LINC01128, LINC01140, LINC01143,
LINC01144, LINC01145, LINC01168, LINC01234, LINC01260, LINC01275, LINC01278, LINC01315, LINC01322, LINC01347, LINC01359, LINC01399, LINC01409, LINC01411, LINC01431, LINC01436, LINC01446, LINC01465, LINC01535, LINC01547, LINC01558, LINC01562, LINC01569, LINC01572, LINC01600,
LINC01623, LINC01629, LINC01635, LINC01703, LINC01730, LINC01770, LINC01775, LINC01778, LINC01779, LINC01806, LINC01816, LINC01833, LINC01843, LINC01844, LINC01849, LINC01852, LINC01888, LINC01962, LINC01970, LINC01972, LINC02008, LINC02026, LINC02028, LINC02098, LINC02166,
LINC02210, LINC02210-CRHR1, LINC02236, LINC02259, LINC02280, LINC02288, LINC02321, LINC02331, LINC02352, LINC02453, LINC02458, LINC02482, LINC02506, LINC02541, LINC02608, LINC02609, LINC02614, LINC02643, LINC02709, LINC02722, LINC02762, LINC02777, LINC02846, LINC02882, LINC02901,
LINC02981, LINC02985, LINC02987, LINC03009, LINC03011, LINC03014, LINC03021, LINC03048, LINC03052, LINC03057, LINC03065, LINC03100, LINC03126, LINC03135, LINC03143, LINGO1, LINS1, LIPA, LIPH, LIPT1, LIPT2, LIPT2-AS1, LITAF, LITATS1, LIX1L-AS1,
LL0XNC01-250H12.3, LLGL1, LLGL2, LLPH, LLPH-DT, LMAN1, LMAN1L, LMAN2, LMAN2L, LMBR1, LMBR1L, LMBRD1, LMBRD2, LMCD1, LMF1, LMF2, LMLN, LMNA, LMNB1, LMNB1-DT, LMNB2, LMNTD2, LMO4, LMO7, LMO7-AS1,
LMTK2, LMTK3, LMX1B, LMX1B-DT, LNC-LBCS, LNCOC1, LNCTAM34A, LNP1, LNPEP, LNPK, LNX1, LNX1-AS2, LNX2, LOC100130612, LOC100131496, LOC100288637, LOC100289230, LOC100419928, LOC100422399, LOC100422622, LOC100505942, LOC100506235, LOC100507053, LOC100507250, LOC100652758,
LOC100996437, LOC100996660, LOC101926907, LOC101927259, LOC101927572, LOC101927609, LOC101927687, LOC101927702, LOC101927708, LOC101927896, LOC101927993, LOC101928053, LOC101928450, LOC101928965, LOC101928994, LOC101929270, LOC101929408, LOC101929566, LOC101929609, LOC101929657, LOC102723324, LOC102724023, LOC102724159, LOC102724594, LOC105274304,
LOC105369147, LOC105369167, LOC105369885, LOC105369908, LOC105370024, LOC105370103, LOC105370532, LOC105370921, LOC105370941, LOC105371062, LOC105371083, LOC105371240, LOC105371430, LOC105371899, LOC105372165, LOC105372253, LOC105372295, LOC105372430, LOC105372480, LOC105372705, LOC105372988, LOC105372990, LOC105373888, LOC105373974, LOC105376060,
LOC105376892, LOC105377134, LOC105377329, LOC105378289, LOC105379109, LOC107984399, LOC107984643, LOC107984948, LOC107985532, LOC107986178, LOC107986277, LOC112268270, LOC115308161, LOC122526780, LOC124900193, LOC124900275, LOC124900291, LOC124900339, LOC124900372, LOC124900375, LOC124900430, LOC124901165, LOC124901355, LOC124901405, LOC124902280,
LOC124902629, LOC124902769, LOC124903031, LOC124903398, LOC124903629, LOC124903667, LOC124903670, LOC124903750, LOC124903852, LOC124903931, LOC124904048, LOC124904154, LOC124904411, LOC124904522, LOC124904613, LOC124904634, LOC124904695, LOC124904890, LOC124904917, LOC124905119, LOC124906712, LOC124906892, LOC124907725, LOC124908064, LOC124909376,
LOC127814295, LOC388282, LOC389602, LOC390332, LOC729732, LOC730098, LOH12CR2, LONP1, LONRF1, LONRF3, LOXL1, LOXL1-AS1, LOXL3, LPAR1, LPAR2, LPAR3, LPAR5, LPCAT1, LPCAT2, LPCAT4, LPGAT1, LPGAT1-AS1, LPIN1, LPIN2, LPIN3,
LPP, LPP-AS2, LPXN, LRAT, LRATD2, LRBA, LRCH1, LRCH3, LRCH4, LRFN2, LRFN4, LRIF1, LRIG1, LRIG2, LRIG2-DT, LRP1, LRP10, LRP12, LRP2BP, LRP3, LRP4-AS1, LRP6, LRP8, LRPAP1, LRPPRC,
LRR1, LRRC1, LRRC14, LRRC20, LRRC23, LRRC27, LRRC28, LRRC3-DT, LRRC37A11P, LRRC37A3, LRRC37A5P, LRRC37A6P, LRRC37B, LRRC40, LRRC41, LRRC42, LRRC45, LRRC46, LRRC47, LRRC49, LRRC51, LRRC56, LRRC57, LRRC58, LRRC59,
LRRC61, LRRC75A, LRRC75B, LRRC8A, LRRC8B, LRRC8C, LRRC8C-DT, LRRC8E, LRRD1, LRRFIP1, LRRFIP2, LRRIQ3, LRRK1, LRRK2, LRRN2, LRRN4, LRSAM1, LRWD1, LSG1, LSM1, LSM10, LSM14A, LSM14B, LSM2, LSM4,
LSM5, LSM6, LSM7, LSM8, LSP1, LSR, LSS, LTA4H, LTAP1, LTBP1, LTBP3, LTBP4, LTBR, LTK, LTN1, LTO1, LTV1, LUC7L, LUC7L2, LUC7L3, LUCAT1, LURAP1L-AS1, LUZP1, LY6E, LY6G5C,
LY6G6D, LY86, LY86-AS1, LYAR, LYL1, LYNX1, LYPD5, LYPLA1, LYPLA2, LYPLAL1, LYPLAL1-DT, LYRM1, LYRM2, LYRM4, LYRM7, LYRM9, LYSET, LYSMD1, LYSMD3, LYSMD4, LYST, LZIC, LZTFL1, LZTR1, LZTS1,
LZTS2, LZTS3, M1AP, M6PR, MACC1, MACF1, MACIR, MACO1, MACROD1, MACROH2A1, MACROH2A2, MAD1L1, MAD2L1, MAD2L1BP, MAD2L2, MADCAM1, MADD, MAEA, MAF1, MAFA, MAFF, MAFG, MAFK, MAGEB2, MAGED1,
MAGED2, MAGEF1, MAGI3, MAGIX, MAGOH, MAGOH-DT, MAGOHB, MAGT1, MAHAC, MAIP1, MAK, MAK16, MALAT1, MALL, MALSU1, MALT1, MAML1, MAML2, MAMLD1, MAN1A1, MAN1A2, MAN1B1, MAN1B1-DT, MAN2A1, MAN2A2,
MAN2B1, MAN2B2, MAN2C1, MANBAL, MANEA, MANEA-DT, MANEAL, MANF, MAOA, MAOB, MAP1A, MAP1LC3B, MAP1S, MAP2, MAP2K1, MAP2K2, MAP2K3, MAP2K4, MAP2K5, MAP2K5-DT, MAP2K7, MAP3K1, MAP3K10, MAP3K11, MAP3K12,
MAP3K13, MAP3K14, MAP3K15, MAP3K2, MAP3K2-DT, MAP3K20, MAP3K21, MAP3K3, MAP3K4, MAP3K5, MAP3K6, MAP3K7, MAP3K9, MAP3K9-DT, MAP4, MAP4K1, MAP4K3, MAP4K3-DT, MAP4K4, MAP4K5, MAP7D1, MAP7D3, MAPDA, MAPK1, MAPK10,
MAPK12, MAPK13, MAPK14, MAPK15, MAPK1IP1L, MAPK3, MAPK6, MAPK6-DT, MAPK7, MAPK8, MAPK8IP3, MAPK9, MAPK9-DT, MAPKAP1, MAPKAPK2, MAPKAPK3, MAPKAPK5, MAPKAPK5-AS1, MAPKBP1, MAPRE2, MAPRE3, MAPT, MARCHF10, MARCHF2, MARCHF4,
MARCHF6, MARCHF6-DT, MARCHF7, MARCHF8, MARCHF9, MARF1, MARK1, MARK2, MARK3, MARK4, MARS1, MARS2, MARVELD1, MARVELD2, MARVELD3, MAST2, MAST3, MASTL, MAT1A, MAT2A, MAT2B, MATCAP1, MATCAP2, MATN1-AS1, MATR3,
MAU2, MAVS, MAZ, MB21D2, MBD1, MBD2, MBD3, MBD3L1, MBD4, MBD5, MBD6, MBIP, MBL1P, MBLAC1, MBLAC2, MBNL1, MBNL2, MBOAT2, MBOAT7, MBP, MBTD1, MBTPS1, MBTPS2, MC1R, MCAM,
MCAT, MCC, MCCC1, MCCC2, MCEE, MCF2L, MCF2L2, MCFD2, MCIDAS, MCL1, MCM10, MCM2, MCM3, MCM3AP, MCM3AP-AS1, MCM4, MCM5, MCM6, MCM7, MCM8, MCM8-AS1, MCM9, MCMBP, MCMDC2, MCOLN1,
MCOLN2, MCOLN3, MCPH1, MCPH1-DT, MCRIP1, MCRIP2, MCRS1, MCTP2, MCTS1, MCTS2, MCU, MCUB, MCUR1, MDC1, MDFI, MDFIC, MDGA1, MDH1, MDH1B, MDH2, MDM2, MDM4, MDN1, MDP1, ME1,
ME2, MEA1, MEAF6, MEAK7, MECP2, MED1, MED10, MED11, MED12, MED12L, MED13, MED13L, MED14, MED15, MED15P9, MED16, MED18, MED19, MED20, MED21, MED22, MED23, MED24, MED25, MED26,
MED27, MED28, MED28-DT, MED29, MED30, MED31, MED4, MED6, MED7, MED8, MED9, MEF2A, MEF2C, MEF2C-AS1, MEF2C-AS2, MEF2D, MEGF6, MEGF8, MEGF9, MEIG1, MEIOB, MEIS1, MEIS2, MEIS3, MELK,
MELTF, MELTF-AS1, MEMO1, MEMO1P4, MEN1, MEPCE, MERTK, MESD, MESP1, MEST, MET, METAP1, METAP1D, METAP2, Metazoa_SRP, METRNL, METTL1, METTL13, METTL14, METTL14-DT, METTL15, METTL16, METTL17, METTL18, METTL21A,
METTL22, METTL23, METTL25, METTL25B, METTL26, METTL27, METTL2A, METTL2B, METTL3, METTL4, METTL5, METTL6, METTL8, METTL9, MEX3A, MEX3B, MEX3C, MFAP1, MFAP2, MFAP3, MFF, MFF-DT, MFGE8, MFHAS1, MFN1,
MFN2, MFSD11, MFSD12, MFSD2A, MFSD8, MGA, MGAT1, MGAT2, MGAT4A, MGAT4B, MGAT5, MGC16275, MGLL, MGME1, MGMT, MGRN1, MGST1, MGST2, MGST3, MHENCR, MIA2, MIA2-AS1, MIA3, MIATNB, MIB1,
MIB2, MICA, MICAL1, MICAL2, MICAL3, MICALL1, MICALL2, MICB, MICOS10, MICOS10-DT, MICOS13, MICU1, MICU2, MID1, MID1IP1, MID2, MIDEAS, MIDN, MIEF1, MIEF2, MIER1, MIER2, MIER3, MIF, MIF4GD,
MIF4GD-DT, MIGA1, MIGA2, MIIP, MILIP, MIMS1, MIMS2, MINCR, MINDY1, MINDY2, MINDY2-DT, MINDY3, MINDY4, MINK1, MINPP1, MIOS, MIPEP, MIPEPP3, MIPOL1, MIR100HG, MIR1258, MIR1302-3, MIR130AHG, MIR132, MIR141,
MIR153-1, MIR1538, MIR17HG, MIR181A2HG, MIR191, MIR1915, MIR1915HG, MIR193A, MIR193BHG, MIR200C, MIR200CHG, MIR210, MIR210HG, MIR2113HG, MIR212, MIR219A1, MIR22HG, MIR301B, MIR3143, MIR3153, MIR3178, MIR3188, MIR3189, MIR3190, MIR3199-2,
MIR31HG, MIR320A, MIR34AHG, MIR3613, MIR3646, MIR3667HG, MIR3678, MIR378D2HG, MIR3912, MIR3913-1, MIR3928, MIR3936HG, MIR3939, MIR4254, MIR4258, MIR4425, MIR4449, MIR4453HG, MIR4470, MIR4479, MIR4482, MIR4492, MIR4515, MIR4519, MIR4522,
MIR4530, MIR4634, MIR4638, MIR4645, MIR4664, MIR4674, MIR4710, MIR4713HG, MIR4727, MIR4733, MIR4734, MIR4754, MIR4757, MIR4795, MIR4999, MIR5087, MIR5091, MIR5093, MIR5188, MIR548AW, MIR548H3, MIR5588, MIR5695, MIR5696, MIR5708,
MIR574, MIR6089, MIR615, MIR638, MIR6781, MIR6790, MIR6798, MIR7155, MIR760, MIR762HG, MIR8059, MIR9-1HG, MIR924HG, MIR933, MIRLET7A2, MIRLET7I, MIRLET7IHG, MIS12, MIS18A, MIS18BP1, MISFA, MISO1, MISP, MISP3, MITD1,
MIX23, MKI67, MKKS, MKLN1, MKLN1-AS, MKNK1, MKNK2, MKRN1, MKRN2, MKRN3, MKS1, MLEC, MLF1, MLF1-DT, MLF2, MLH1, MLH3, MLKL, MLLT1, MLLT10, MLLT6, MLPH, MLST8, MLX, MLXIP
